Organism: Homo sapiens
Source: Probes & Drugs

Targets (5):
- ADORA1 (adenosine A1 receptor): cellular pActivity 5.66
- ADORA2A (adenosine A2a receptor): cellular pActivity 5.82
- ADORA2B (adenosine A2b receptor): cellular pActivity 3.97
- ADORA3 (adenosine A3 receptor): cellular pActivity 3.98
- POLB (DNA polymerase beta): biochemical pActivity 4.05

Compound: BENZOGUANAMINE
